Irregular tarsal bones
Homo sapiens, Human Phenotype Ontology gene annotations

Identifier: HP:0004688
Synonyms: Abnormal shape of ankle bones
Parent terms: is a Abnormality of the tarsal bones

Genes with this phenotype in their diseases (2):
- GPX4 (glutathione peroxidase 4): spondylometaphyseal dysplasia, Sedaghatian type (OMIM:250220)
- SLC13A1 (solute carrier family 13 member 1): hyposulfatemia with skeletal dysplasia (OMIM:621654, 1/1)
